autosomal dominant cerebral arteriopathy with subcortical infarcts and leukoencephalopathy 2
Rattus norvegicus, Alliance of Genome Resources disease annotations

A CADASIL characterized by stroke, transient ischemic attacks, cognitive impairment, dementia, balance impairment, gait disturbance, headaches, and/or seizures associated with early confluent or confluent diffuse white matter hyperintensities that has material basis in heterozygous mutation in the HTRA1 gene on chromosome 10q26.

Identifier: DOID:0111036
Synonyms: autosomal dominant cerebral arteriopathy with subcortical infarcts and leukoencephalopathy type 2; CADASIL 2; CEREBRAL ARTERIOPATHY, AUTOSOMAL DOMINANT, WITH SUBCORTICAL INFARCTS AND LEUKOENCEPHALOPATHY, TYPE 2; CEREBRAL ARTERIOPATHY WITH SUBCORTICAL INFARCTS AND LEUKOENCEPHALOPATHY 2; HTRA1-RELATED AUTOSOMAL DOMINANT CEREBRAL SMALL VESSEL DISEASE
Parent terms: is a autosomal dominant disease; is a CADASIL
Evidence codes: IEA electronic annotation

Associated genes (1):
- Htra1 (HtrA serine peptidase 1): implicated via orthology, IEA based on HTRA1 (Hsa)
